# Alpha cells, Islets

Organism: Mus musculus
Source: singleCellBase
Tissue: Islets

Markers, PMID 32846125 (6):
- Arx (aristaless related homeobox)
- Cryba2 (crystallin, beta A2)
- Gcg (glucagon)
- Mcm2 (minichromosome maintenance complex component 2)
- Mki67 (antigen identified by monoclonal antibody Ki 67)
- Pcna (proliferating cell nuclear antigen)

Subtypes: SC-alpha cells
Papers: Single-Cell Transcriptome Profiling Reveals beta Cell Maturation in Stem Cell-Derived Islets after Transplantation
